Compound: GOSOGLIPTIN
Species: Homo sapiens
Database: Probes & Drugs

Targets (5):
- DPP7 (dipeptidyl peptidase 7): biochemical pActivity 5.48
- DPP8 (dipeptidyl peptidase 8): biochemical pActivity 5.16
- FAP (fibroblast activation protein alpha): cellular pActivity 4.99
- DPP4 (dipeptidyl peptidase 4): inhibitor; biochemical pActivity 7.89; drug target
- DPP9 (dipeptidyl peptidase 9): biochemical pActivity 5.22
